Gene set: clic4
Organism: Homo sapiens
Source: Harmonizome dataset GeneRIF Biological Term Annotations
Set type: biological term
Association: gene-biological term associations from literature-supported statements describing functions of genes
Measurement: association by literature curation
chloride intracellular channel 4. Chloride channels are a diverse group of proteins that regulate fundamental cellular processes including stabilization of cell membrane potential, transepithelial transport, maintenance of intracellular pH, and regulation of cell volume. Chloride intracellular channel 4 (CLIC4) protein, encoded by the CLIC4 gene, is a member of the p64 family; the gene is expressed in many tissues and exhibits a intracellular vesicular pattern in Panc-1 cells (pancreatic cancer cells). [provided by RefSeq, Jul 2008] (NCBI Entrez Gene Database, 25932)

Genes (10):
CLIC4, TPM1, TPM4, CLIC1, MYC, RHOA, TPM3, CLCN4, CLIC5, TPM2
